Organism: Homo sapiens
Source: Probes & Drugs

Targets (4):
- KMT2A (lysine methyltransferase 2A): biochemical pActivity 5.55
- MEN1 (menin 1): biochemical pActivity 5.55
- RECQL (RecQ like helicase): biochemical pActivity 4.9
- RORC (RAR related orphan receptor C): biochemical pActivity 4.62

Compound: COSTUNOLIDE
